Organism: Mus musculus
Source: Enrichr library miRTarBase 2017
Set type: experimentally supported targets of a microRNA
Resource: http://mirtarbase.mbc.nctu.edu.tw/

Genes (23):
- Dusp11 (dual specificity phosphatase 11 (RNA/RNP complex 1-interacting))
- Colec12 (collectin sub-family member 12)
- Sgcg (sarcoglycan, gamma (dystrophin-associated glycoprotein))
- Syn2 (synapsin II)
- Axl (AXL receptor tyrosine kinase)
- Utp23 (UTP23 small subunit processome component)
- Mcmdc2 (minichromosome maintenance domain containing 2)
- Impg2 (interphotoreceptor matrix proteoglycan 2)
- Rdh13 (retinol dehydrogenase 13 (all-trans and 9-cis))
- Sh2d4a (SH2 domain containing 4A)
- Slc7a14 (solute carrier family 7 (cationic amino acid transporter, y+ system), member 14)
- Wtap (WT1 associating protein)
- Trim5 (tripartite motif-containing 5)
- Hspb7 (heat shock protein family B (small) member 7)
- Cops7b (COP9 signalosome subunit 7B)
- Sin3a (SIN3 transcription regulator family member A)
- Intu (inturned planar cell polarity protein)
- Idua (iduronidase, alpha-L)
- Isg15 (ISG15 ubiquitin-like modifier)
- St3gal2 (ST3 beta-galactoside alpha-2,3-sialyltransferase 2)
- Ebna1bp2 (EBNA1 binding protein 2)
- Ston1 (stonin 1)
- Grk4 (G protein-coupled receptor kinase 4)

Gene list: mmu-miR-1930-5p
